# quinapril pharmacodynamics pathway

Organism: Rattus norvegicus
Source: Rat Genome Database Pathway Ontology annotations
Evidence codes: ISO sequence orthology

The pathway of quinapril-target interaction and of the biochemical or physiological responses to drug. The drug is an ACE inhibitor used for the treatment of hypertension and also for other cardiovascular and kidney diseases. Genetic variations can cause differences in the response of the organism to the drug.

Genes annotated directly: ISO from SMPDB (4):
Ren, Agt, Agtr1a, Ace

Identifier: PW:0001715
Parent terms: is a ACE inhibitor pharmacodynamics pathway; is a quinapril drug pathway
